Organism: Arabidopsis thaliana
Source: Gene Ontology annotations
Aspect: biological process
Evidence codes: IBA biological aspect of ancestor

Genes annotated directly (1):
- AT3G14910 (Rab3 GTPase-activating protein non-catalytic subunit): involved in, IBA

GO term: establishment of protein localization to endoplasmic reticulum membrane
The directed movement of a protein to a specific location in the endoplasmic reticulum membrane.
Identifier: GO:0097051
Synonyms: establishment of protein localisation in endoplasmic reticulum membrane; establishment of protein localization in endoplasmic reticulum membrane
Parent terms: is a establishment of protein localization to endoplasmic reticulum; is a establishment of protein localization to membrane
